# nci-h295r cell

Organism: Homo sapiens
Source: Harmonizome dataset TISSUES Text-mining Tissue Protein Expression Evidence Scores
Set type: tissue
Association: protein-tissue associations from automated text-mining of biomedical literature
Measurement: association by text-mining

NCI-H295R was adapted from the NCI-H295 pluripotent adrenocortical carcinoma cell line established by A.F. Gazdar and associates from a carcinoma of the adrenal cortex. (BRENDA Tissue and Enzyme Source Ontology, BTO_0002588)

Genes (67):
CYP11B2, CYP21A2, CYP17A1, HSD3B2, HSD3B1, PCNP, CYP11B1, STAR, IGSF1, TEN1, MC2R, SOAT2, TINF2, MAP2K6, NNT, C2, IL13RA2, AXIN2, HMGA1, POMC, CAMK2B, TMPRSS11D, IFITM3, CITED2, CDKN1C,
NOTO, ATF1, PRKCA, UHRF1, SOAT1, CCNE2, HHEX, IL1R2, HSD17B6, NR5A1, KCNJ5, CAMK2G, AGTR1, KCNK9, JUNB, IFITM2, CDK2, IGFBP2, RAMP2, RAMP1, CTNNB1, FKBP5, SLC32A1, YME1L1, NPR3,
ADM, CALCRL, ACKR5, PRKAR1A, TXNRD2, AXIN1, CEBPD, DNASE1, CREM, ABCG1, PAX8, GADD45A, NR0B1, MMP10, HSD17B1P1, MECP2, CCND2
